Disease: mitochondrial complex IV deficiency nuclear type 12
Species: Danio rerio
Database: Alliance of Genome Resources disease annotations
Description: A COX deficiency, benign infantile mitochondrial myopathy that has material basis in homozygous mutation in the PET100 gene on chromosome 19p13.2.
Identifier: DOID:0070498
Synonyms: MC4DN12; PET100-RELATED CONDITION
Parent terms: is a autosomal recessive disease; is a COX deficiency, benign infantile mitochondrial myopathy
Evidence codes: IEA electronic annotation

Associated genes (1):
- pet100 (PET100 cytochrome c oxidase chaperone): implicated via orthology, IEA based on PET100 (Hsa)
